positive regulation of ureteric bud formation
Macaca mulatta, Gene Ontology annotations

Any process that increases the rate or extent of the developmental process pertaining to the initial formation of the ureteric bud from the Wolffian duct.

Identifier: GO:0072107
Parent terms: is a regulation of ureteric bud formation; is a positive regulation of animal organ morphogenesis; is a positive regulation of epithelial tube formation
Regulates: positively regulates ureteric bud formation
Aspect: biological process
Evidence codes: IEA electronic annotation

Genes annotated directly (3):
- GATA3 (GATA binding protein 3): involved in, IEA
- SIX1 (SIX homeobox 1): involved in, IEA
- SIX4 (SIX homeobox 4): involved in, IEA
